microRNA set: positive regulation of pyloric antrum smooth muscle contraction (GO:0120072)
Species: Mus musculus
Database: miEAA, GO Annotations indirect mature

microRNAs (4):
mmu-miR-149-5p, mmu-miR-193b-3p, mmu-miR-221-3p, mmu-miR-222-3p
